# N-acylphosphatidylethanolamine Metabolic Process (GO:0070292)

Organism: Homo sapiens
Source: Enrichr library GO Biological Process 2026
Set type: genes annotated to a Gene Ontology biological process
Resource: http://www.geneontology.org/

Genes (9):
ABHD4, NAAA, NAPEPLD, PLA2G4E, PLAAT1, PLAAT2, PLAAT3, PLAAT4, PLAAT5
